Gene set: hmc
Species: Homo sapiens
Database: Harmonizome dataset GeneRIF Biological Term Annotations
Set type: biological term
Association: gene-biological term associations from literature-supported statements describing functions of genes
Measurement: association by literature curation

Genes (7):
- CDKN1A (cyclin dependent kinase inhibitor 1A)
- CTCF (CCCTC-binding factor)
- FXN (frataxin)
- SLC22A17 (solute carrier family 22 member 17)
- STAT1 (signal transducer and activator of transcription 1)
- TET1 (tet methylcytosine dioxygenase 1)
- TP53 (tumor protein p53)
